Organism: Homo sapiens
Source: miEAA, miRPathDB GO Molecular function mature

microRNAs (1):
- hsa-miR-1-3p

microRNA set: 3-oxoacyl-[acyl-carrier-protein] reductase (NADH) activity
